Organism: Homo sapiens
Source: Probes & Drugs

Targets (4):
- HSD17B2 (hydroxysteroid 17-beta dehydrogenase 2): biochemical pActivity 5.6
- CYP3A4 (cytochrome P450 family 3 subfamily A member 4): biochemical pActivity 6.1
- CYP2C9 (cytochrome P450 family 2 subfamily C member 9): biochemical pActivity 5.68
- HSD17B1 (hydroxysteroid 17-beta dehydrogenase 1): biochemical pActivity 6.61

Compound: PD181058
